MIR92A1 (Homo sapiens): relations recorded in curated interaction databases

MIR92A1 interacts with ADARB1 (BioGRID) [PMID 28431233]; ATF1 (BioGRID) [PMID 28431233]; C1QBP (BioGRID) [PMID 28431233]; CELF1 (BioGRID) [PMID 28431233]; CPSF1 (BioGRID) [PMID 28431233]; CPSF2 (BioGRID) [PMID 28431233]; CPSF6 (BioGRID) [PMID 28431233]; CRTAP (BioGRID) [PMID 28431233]; DARS1 (BioGRID) [PMID 28431233]; DDX1 (BioGRID) [PMID 28431233]; DDX21 (BioGRID) [PMID 28431233]; DDX3X (BioGRID) [PMID 28431233]; DHX36 (BioGRID) [PMID 28431233]; DHX37 (BioGRID) [PMID 28431233]; EDC4 (BioGRID) [PMID 28431233]; EIF2AK2 (BioGRID) [PMID 28431233]; EPRS1 (BioGRID) [PMID 28431233]; FIP1L1 (BioGRID) [PMID 28431233]; FUS (BioGRID) [PMID 28431233]; G3BP2 (BioGRID) [PMID 28431233]; GRSF1 (BioGRID) [PMID 28431233]; HNRNPA0 (BioGRID) [PMID 28431233]; HNRNPA1 (BioGRID) [PMID 28431233]; HNRNPA2B1 (BioGRID) [PMID 28431233]; HNRNPA3 (BioGRID) [PMID 28431233].
MIR92A1 interacts with HNRNPF (BioGRID) [PMID 28431233]; HNRNPH1 (BioGRID) [PMID 28431233]; HNRNPH2 (BioGRID) [PMID 28431233]; HNRNPH3 (BioGRID) [PMID 28431233]; HNRNPK (BioGRID) [PMID 28431233]; HNRNPL (BioGRID) [PMID 28431233]; HNRNPM (BioGRID) [PMID 28431233]; HNRNPR (BioGRID) [PMID 28431233]; IARS1 (BioGRID) [PMID 28431233]; IGF2BP1 (BioGRID) [PMID 28431233]; IGF2BP2 (BioGRID) [PMID 28431233]; IGF2BP3 (BioGRID) [PMID 28431233]; KARS1 (BioGRID) [PMID 28431233]; KNOP1 (BioGRID) [PMID 28431233]; LARP7 (BioGRID) [PMID 28431233]; LARS1 (BioGRID) [PMID 28431233]; LRPPRC (BioGRID) [PMID 28431233]; MATR3 (BioGRID) [PMID 28431233]; MSI2 (BioGRID) [PMID 28431233]; NOL6 (BioGRID) [PMID 28431233]; NONO (BioGRID) [PMID 28431233]; NUDT21 (BioGRID) [PMID 28431233]; P3H1 (BioGRID) [PMID 28431233]; PDCD11 (BioGRID) [PMID 28431233]; PRMT1 (BioGRID) [PMID 28431233].
MIR92A1 interacts with PTBP1 (BioGRID) [PMID 28431233]; PTBP3 (BioGRID) [PMID 28431233]; PUF60 (BioGRID) [PMID 28431233]; QARS1 (BioGRID) [PMID 28431233]; RARS1 (BioGRID) [PMID 28431233]; RBM14 (BioGRID) [PMID 28431233]; RBM14-RBM4 (BioGRID) [PMID 28431233]; RBM4 (BioGRID) [PMID 28431233]; RIGI (BioGRID) [PMID 32513696]; RTCB (BioGRID) [PMID 28431233]; SF3B1 (BioGRID) [PMID 28431233]; SF3B2 (BioGRID) [PMID 28431233]; SF3B3 (BioGRID) [PMID 28431233]; SF3B4 (BioGRID) [PMID 28431233]; SFPQ (BioGRID) [PMID 28431233]; STRBP (BioGRID) [PMID 28431233]; SUGP2 (BioGRID) [PMID 28431233]; SYMPK (BioGRID) [PMID 28431233]; SYNCRIP (BioGRID) [PMID 28431233]; TAF15 (BioGRID) [PMID 28431233]; TRA2A (BioGRID) [PMID 28431233]; TRA2B (BioGRID) [PMID 28431233]; TRIM25 (BioGRID) [PMID 28431233]; U2SURP (BioGRID) [PMID 28431233]; UPF1 (BioGRID) [PMID 28431233].
MIR92A1 interacts with UTP20 (BioGRID) [PMID 28431233]; WWP2 (BioGRID) [PMID 28431233]; YBX1 (BioGRID) [PMID 28431233]; YBX3 (BioGRID) [PMID 28431233].